Organism: Xenopus laevis
Source: Gene Ontology annotations
Aspect: molecular function
Evidence codes: IEA electronic annotation

Genes annotated directly (1):
- fasn.L (fatty acid synthase L homeolog): enables, IEA

GO term: phosphopantetheine binding
Binding to phosphopantetheine, the vitamin pantetheine 4'-(dihydrogen phosphate).
Identifier: GO:0031177
Parent terms: is a vitamin binding; is a anion binding; is a modified amino acid binding; is a sulfur compound binding
